origin recognition complex
Xenopus tropicalis, Gene Ontology annotations

A multisubunit complex that is located at the replication origins of a chromosome.

Identifier: GO:0000808
Synonyms: ORC; origin of replication recognition complex
Parent terms: is a protein-containing complex; part of chromosome
Child terms with annotated genes: nuclear origin of replication recognition complex (7)
Aspect: cellular component
Evidence codes: IEA electronic annotation

Genes annotated directly (3):
- orc4 (origin recognition complex subunit 4): part of, IEA
- orc5 (origin recognition complex subunit 5): part of, IEA
- orc2 (origin recognition complex subunit 2): part of, IEA

Further genes annotated to more specific terms (4):
lrwd1, orc1, orc3, orc6
